Gene list: BFTC909
Species: Homo sapiens
Database: Harmonizome dataset CCLE Cell Line Gene Mutation Profiles
Description: disease: carcinoma, transitional cell (Cell Line Ontology, CLO_0001949)
Set type: cell line
Association: gene-cell line associations by mutation of gene in cell line
Measurement: gene mutation by hybrid capture sequencing

Genes (86):
TMEM123, MAP2K1, UBE3B, TAOK3, ALPK2, CAMKK2, KAT6B, AURKC, EDNRA, ZBTB16, LRP1B, MAP3K14, PDE4DIP, MMP9, MYLK, PAX3, GUCY2C, GRIA3, FLT4, TP63, ROBO2, PIK3CA, CLTCL1, TTN, CREB3L2,
NEK3, PRKDC, HNF1A, EML4, EPHA6, DGKB, ZMYM2, VEGFC, RASGRF2, BCR, IRS2, MYLK4, AAK1, FN1, ATP11A, ADAM29, ACACB, STK31, PDK4, CEP43, ADGRG4, CDK11B, PGAP3, DST, PCDH15,
ADAM28, TP53, CHD9, RGL4, MAF, NPRL2, MAP3K1, RIF1, NCAM1, RIPK3, JAK2, ALS2, HIF1A, EPHA3, NPR1, STK32C, MAML3, AKAP12, ITGB4, CRTC1, AKAP9, RECQL4, HSP90B1, NCOA3, FBN1,
ILK, ALPK1, DPYD, CACNB2, NR1H2, CDK13, PRKCI, RPS6KA5, TRPS1, MLLT6, ADAM10
